microRNA set: RP11-122K13.12
Species: Homo sapiens
Database: miEAA, NPInter mature

microRNAs (1):
- hsa-miR-106a-3p
